beta-alanine transport
Xenopus laevis, Gene Ontology annotations

The directed movement of beta-alanine, 3-aminopropanoic acid, into, out of or within a cell, or between cells, by means of some agent such as a transporter or pore.

Identifier: GO:0001762
Parent terms: is a neutral amino acid transport; is a carboxylic acid transport; is a nitrogen compound transport
Aspect: biological process
Evidence codes: ISS sequence or structural similarity

Genes annotated directly (1):
- slc32a1.S (solute carrier family 32 member 1 S homeolog): acts upstream of or within, ISS
